Organism: Homo sapiens
Source: Alliance of Genome Resources disease annotations
Evidence codes: IEA electronic annotation

Associated genes (2):
- ICAM1 (intercellular adhesion molecule 1): implicated via orthology, IEA based on Icam1 (Rno)
- TREM1 (triggering receptor expressed on myeloid cells 1): implicated via orthology, IEA based on Trem1 (Rno)

Disease: mesenteric vascular occlusion
Obstruction of the flow in the SPLANCHNIC CIRCULATION by ATHEROSCLEROSIS; EMBOLISM; THROMBOSIS; STENOSIS; TRAUMA; and compression or intrinsic pressure from adjacent tumors. Rare causes are drugs, intestinal parasites, and vascular immunoinflammatory diseases such as PERIARTERITIS NODOSA and THROMBOANGIITIS OBLITERANS. (From Juergens et al., Peripheral Vascular Diseases, 5th ed, pp295-6)
Identifier: DOID:13252
Synonyms: mesenteric vascular occlusions
Parent terms: is a peripheral vascular disease; is a intestinal disease; is a Peritoneal Diseases; is a Arterial Occlusive Diseases
